Reye syndrome
Mus musculus, Rat Genome Database disease ontology annotations

A syndrome characterized by acute brain damage and liver function problems. It has been associated with aspirin consumption by children with viral illness, although it also occurs in the absence of aspirin use.

Identifier: DOID:14525
Synonyms: adult Reye's syndrome; Adult Reye Syndrome; Fatty Liver with Encephalopathy; Reye's Like Syndrome; Reye's syndrome; Reye Johnson Syndrome
Parent terms: is a syndrome; is a Metabolic Brain Diseases; is a steatotic liver disease
Evidence codes: IAGP association of genotype and phenotype; ISO sequence orthology

Genes annotated directly (2):
- Alb (albumin): treatment, ISO PMID:25162205
- Txnip (thioredoxin interacting protein): IAGP from MouseDO
